Organism: Mus musculus
Source: miEAA, miRTarBase mature

microRNAs (1):
- mmu-miR-9-5p

microRNA set: Ppp2r5d
